# FOXG1 (forkhead box G1)

Organism: Homo sapiens
Source: ChEA3 tissue library, innate immunity
Content: genes co-expressed with the factor in samples of this tissue

Co-expressed genes (300):
AC055733.1, OR5M3, OR2AH1P, CLDN8, AC004019.10, TRIM51DP, ZNF877P, BNIP3P34, MTND2P19, ADAM2, MTCO2P21, RP11-754I20.1, TRIM77BP, C3orf85, RP11-512G4.1, RP11-674I16.1, PRAMEF33, CEACAMP10, AC005255.6, RPL35AP18, OR8H2, OR1D3P, OR5D17P, MTND3P24, OR4N1P,
OR4A12P, RP11-486M3.2, OR5M11, TRIM60P15, UGT2B29P, RP11-1082I11.2, GU182343.7, CDY22P, NOL8P1, RP11-745K9.2, PRAMEF10, RP11-481L19.3, KRT74, RP11-11L12.2, MTND5P18, USP9YP2, CCDC185, RP11-1315F8.2, SLC9B1P1, RPL7AP61, KRTAP1-4, UBTFL7, C2orf69P4, RP11-566K19.9, AC005559.3,
CPA2, AC016907.2, RP11-962G15.2, RP11-525E9.1, RPL21P112, UBE2V1P3, AC132479.4, OR51B3P, TUBB4AP1, AC114755.4, UBBP3, KRT8P32, RP11-463J7.3, MTCO3P46, SLC47A1P1, AC013439.4, SPO11, RP11-804H8.5, MRPS17P5, AC104076.2, OR51A1P, MTND6P19, NIPA2P2, HSPB1P1, VN1R7P,
OR2D2, RP11-23J9.3, RP11-696L21.2, RP11-440I14.4, TOPORSLP, OR5AC2, SEPTIN12, CTC-448F2.3, AC012075.1, RP3-406A7.3, RP11-335L23.2, AP000647.3, RP11-493E3.1, RPL35P4, MTND6P10, RP11-187E13.3, SPACA7, ATP5F1EP1, OR13Z3P, CYCSP27, SLCO1B1, RP11-109P14.8, RP11-380I20.2, RP11-758G22.1, SPAG11B,
AC092638.2, RP11-613G13.1, RP11-104C4.6, CYCSP48, GS1-345D13.1, OR52J1P, OR10G3, COX6B1P6, ARF4P4, TXNL1P1, CYCSP1, RP11-51L5.3, RP13-483F6.2, AC092106.2, METTL24, ATP6V1G1P6, CTD-2301A4.1, OR4A5, RP11-133L14.2, GPR142, CYCSP38, RP1-138B7.4, CT83, RP11-497J7.2, RP1-19N1.1,
ADIPOR1P2, MTND4LP5, RP11-422P24.9, AC115115.4, BRDTP1, RP1-128O3.5, RP1-249C1.1, FCF1P5, RP11-118D22.3, RPL30P7, OR10T1P, AC093698.1, AC096775.2, AC012066.1, PKMP3, RP11-509P12.1, RP11-404K5.1, PGPEP1L, MTND1P24, RP11-697E2.9, WBP1LP12, RPS4XP15, CH17-39B16.2, RPL34P1, RP1-321E8.4,
NDUFA5P9, MTND1P2, ENTPD2, AC006014.8, RPL22P11, ARL2BPP3, RP11-293B7.1, RPSAP72, RP11-24M17.5, AK6P1, PGAM1P12, TRIM60P13, NPM1P41, ALOX15P2, CTD-2552B11.3, TTLL8, COX6B1P1, MTND5P4, RP1-152L7.9, KLK15, DAZAP2P1, ART2BP, RAP1BP3, AC114776.1, CTD-2335L22.6,
ANKRD65, KRTAP5-5, SCGB1D1, AC245015.1, ALPG, FGF7P2, OR6M1, RP5-890O15.3, PGBD4P8, FAM133CP, RP11-367H5.8, RP1-197J16.2, RP1-72A23.3, ESRRB, RPL31P7, RP1-95L4.3, TPTE2P6, RP11-366L18.1, RP11-417D4.1, RP11-291L19.1, RP11-565H13.3, RPS19P1, IGKV2-38, GPR78, RP11-264F23.1,
ZNF602P, RPL29P12, RPS2P52, NCR2, MTND2P33, SSR1P1, ESRP1, OR5B21, MTCO2P17, RNF11P2, SPATA31E3P, RP11-174C7.3, CTC-258N23.3, OR4D5, AC010878.3, PPIAP25, RP11-645C24.4, SLC60A2P1, EID3, TMEM256P1, AC005255.3, DRC2, RPL31P20, GEMIN8P2, RPL5P34,
ADAMTS7P1, KRTAP9-8, AC005154.8, CLDN9, CALM2P3, RP11-573G6.2, RP11-481K9.4, FTHL17, CCNJP2, MUC4, XKRYP4, XKRYP5, RP3-522P13.2, RP11-822E23.4, RP11-641C17.1, NF1P1, MAGEC1, HMGB1P46, RP1-137F1.3, HNRNPA1P11, TMEM233, RP11-274B18.3, RP3-393B19.1, MTND6P18, OR8K2P,
CTD-2267D19.4, HNRNPA1P34, RP11-490K7.4, HTATSF1P1, AC005488.11, RP1-290I10.2, VWA3B, FAM9A, SERPINB11, ACER1, RP11-165H4.2, CTD-2651C21.3, HSPA8P17, TRIM74, EPGN, RP11-43D4.2, RP11-402P6.15, RPS4XP16, NLRP9P1, OR5BC1P, GHRL, NANOGP10, ZNF799, ENPP3, XPNPEP2,
FUNDC2P3, C18orf63, UGT2B26P, FAM166AP6, RP11-467I20.4, HPSE2, HTR4, RP11-111F16.2, PAX1, RP11-678D18.1, ANK3, ADAM3A, FANCD2OS, NHSL1, TNP2, PPIAP30, RP11-369G6.2, RP11-760D2.4, RP11-47I22.4, RP11-296A18.5, EIF5A2, PCSK5, RP11-52B19.10, OR5H8, SHISA2
